GO term: GDP-mannose biosynthetic process
Species: Xenopus laevis
Database: Gene Ontology annotations
Description: The chemical reactions and pathways resulting in the formation of GDP-mannose, a substance composed of mannose in glycosidic linkage with guanosine diphosphate.
Identifier: GO:0009298
Synonyms: GDP-mannose anabolism; GDP-mannose biosynthesis; GDP-mannose formation; GDP-mannose synthesis
Parent terms: is a nucleotide-sugar biosynthetic process; is a GDP-mannose metabolic process
Aspect: biological process
Evidence codes: IEA electronic annotation; ISS sequence or structural similarity

Genes annotated directly (1):
- gmppb.S (GDP-mannose pyrophosphorylase B S homeolog): acts upstream of or within, IEA; ISS

Genes annotated directly: acts upstream of or within, IEA (6):
- gmppb.L (GDP-mannose pyrophosphorylase B L homeolog)
- mpi.L (mannose phosphate isomerase L homeolog)
- mpi.S (mannose phosphate isomerase S homeolog)
- pmm1.L (phosphomannomutase 1 L homeolog)
- pmm1.S (phosphomannomutase 1 S homeolog)
- pmm2.L (phosphomannomutase 2 L homeolog)
